Organism: Aspergillus nidulans FGSC A4
Source: Gene Ontology annotations
Aspect: molecular function
Evidence codes: IBA biological aspect of ancestor; IEA electronic annotation

Genes annotated directly (3):
- ANIA_00487 (putative sterol glucosyltransferase): enables, IBA; IEA
- ANIA_01607 (putative UDP-glucose,sterol transferase): enables, IBA; IEA
- ANIA_08135 (glycosyltransferase): enables, IBA; IEA

Genes annotated directly: enables, IEA (4):
ANIA_02563, ANIA_06433, ANIA_10777, atg26

Further genes annotated to more specific terms (26):
- ANIA_00799 (uncharacterized protein)
- ANIA_04824 (glycosyltransferase family 31 protein)
- chsD (chitin synthase D)
- ANIA_02015 (glycosyltransferase family 31 protein)
- chsC
- ANIA_08639 (trehalose-6-phosphate synthase)
- ANIA_04623 (putative UDP-glucose:glycoprotein glucosyltransferase)
- chsA (chitin synthase class I)
- ANIA_00636 (phosphatidylinositol N-acetylglucosaminyltransferase SPT14)
- ANIA_00265 (UDP-N-acetylglucosaminyltransferase)
- ANIA_04367 (chitin synthase chsF)
- ags1 (alpha-1,3-glucan synthase agsB)
- ANIA_08010 (glycogen (starch) synthase)
- csmB (protein csmB)
- tpsA
- csmA
- ANIA_11144 (uncharacterized protein)
- ANIA_08627 (uncharacterized protein)
- chsB (chitin synthase class II)
- ANIA_11141 (glucose N-acetyltransferase)
- ags2 (alpha-1,3-glucan synthase agsA)
- ANIA_08806 (putative ceramide glucosyltransferase)
- ANIA_05663 (glycosyltransferase family 31 protein)
- ANIA_04082 (glycogenin)
- ANIA_03729 (1,3-beta-D-glucan synthase)
- ANIA_07715 (dolichyl-phosphate beta-glucosyltransferase)

GO term: UDP-glycosyltransferase activity
Catalysis of the transfer of a glycosyl group from a UDP-sugar to a small hydrophobic molecule.
Identifier: GO:0008194
Parent terms: is a glycosyltransferase activity
Child terms with annotated genes: acetylglucosaminyltransferase activity (13); UDP-galactosyltransferase activity (3); UDP-glucosyltransferase activity (9); alpha-1,3-glucan synthase activity (2)
